Organism: Mus musculus
Source: Mouse Genome Informatics, Mammalian Phenotype annotations of single-gene genotypes

Genes whose perturbation gives this phenotype (92):
- Galc (galactosylceramidase): Galc<twi-5J>/Galc<twi-5J> PMID:23620143
- Ift172 (intraflagellar transport 172): Ift172<wim>/Ift172<wim> PMID:15755804
- Glrb (glycine receptor, beta subunit): Glrb<spa>/Glrb<spa> PMID:4323808
- Tor1a (torsin family 1, member A (torsin A)): Tor1a<tm1Wtd>/Tor1a<tm1Wtd> PMID:16364897
- Lhx1 (LIM homeobox protein 1): Lhx1<tm1Bhr>/Lhx1<tm1Bhr> PMID:7700351
- Rfx4 (regulatory factor X, 4 (influences HLA class II expression)): Rfx4<m269Asp>/Rfx4<m269Asp> PMID:19887680
- Manba (mannosidase, beta A, lysosomal): Manba<tm1Khf>/Manba<tm1Khf> PMID:16377659
- Psap (prosaposin): Psap<tm2Suz>/Psap<tm2Suz> PMID:11371512
- 2310039L15Rik (RIKEN cDNA 2310039L15 gene): 2310039L15Rik<Tg(Prnp-SNCA*A53T)23Mkle>/2310039L15Rik<+> PMID:12084935
- Smad5 (SMAD family member 5): Smad5<tm1Cxd>/Smad5<tm1Cxd> PMID:10079220
- Igf1r (insulin-like growth factor I receptor): Igf1r<tm1Arge>/Igf1r<tm1Arge> PMID:8402901
- Zc4h2 (zinc finger, C4H2 domain containing): Zc4h2<em1.1Yqd>/Zc4h2<+> PMID:31336385; Zc4h2<em1.1Yqd>/Y PMID:31336385; Zc4h2<em1.1Yqd>/Zc4h2<em1.1Yqd> PMID:31336385
- Zfp106 (zinc finger protein 106): Zfp106<tm1a(KOMP)Wtsi>/Zfp106<tm1a(KOMP)Wtsi> PMID:26604141
- Eef1a2 (eukaryotic translation elongation factor 1 alpha 2): Eef1a2<em#Abb>/Eef1a2<em#Abb> PMID:32160274; Eef1a2<em1Abb>/Eef1a2<em1Abb> PMID:32160274
- Wdr11 (WD repeat domain 11): Wdr11<em1(IMPC)Mbp>/Wdr11<+>
- Dnajb12 (DnaJ heat shock protein family (Hsp40) member B12): Dnajb12<tm1.1(KOMP)Vlcg>/Dnajb12<+>
- Foxc1 (forkhead box C1): Foxc1<ch>/Foxc1<ch> PMID:5500588
- Kif3a (kinesin family member 3A): Kif3a<2a>/Kif3a<2a> PMID:15755804
- Elfn1 (leucine rich repeat and fibronectin type III, extracellular 1): Elfn1<tm1.1(KOMP)Vlcg>/Elfn1<tm1.1(KOMP)Vlcg>
- Gdf11 (growth differentiation factor 11): Gdf11<tm1Sjl>/Gdf11<tm1Sjl> PMID:18519639
- Smo (smoothened, frizzled class receptor): Smo<bnb>/Smo<bnb> PMID:15755804
- Gria2 (glutamate receptor, ionotropic, AMPA2 (alpha 2)): Gria2<tm3.1Rsp>/Gria2<tm3.1Rsp> PMID:15541312
- H1f10 (H1.10 linker histone): H1f10<tm1.1(KOMP)Vlcg>/H1f10<+>
- Abcd1 (ATP-binding cassette, sub-family D member 1): Abcd1<tm1Kds>/Y PMID:15489218
- Ift57 (intraflagellar transport 57): Ift57<tm1Dwni>/Ift57<tm1Dwni> PMID:17027958; Ift57<tm2Dwni>/Ift57<tm2Dwni> PMID:17027958
- Marchf7 (membrane associated ring-CH-type finger 7): Marchf7<Gt(ROSABetageo)1Summ>/Marchf7<Gt(ROSABetageo)1Summ> PMID:15670816
- Pla2g6 (phospholipase A2, group VI): Pla2g6<m1Sein>/Pla2g6<m1Sein>
- Acan (aggrecan): Acan<cmd>/Acan<+> PMID:9192671
- Pcdhg: Pcdhg<tm2.1Xzw>/Pcdhg<tm2.1Xzw> PMID:19029044; Pcdhg<tm3.1Xzw>/Pcdhg<tm3.1Xzw> PMID:19029044; Pcdhg<em5Rwb>/Pcdhg<em5Rwb> PMID:31877124; 1 more
- Ecscr (endothelial cell surface expressed chemotaxis and apoptosis regulator): Ecscr<tm1.1(KOMP)Vlcg>/Ecscr<tm1.1(KOMP)Vlcg>
- Gria1 (glutamate receptor, ionotropic, AMPA1 (alpha 1)): Gria1<tm1Rsp>/Gria1<tm1Rsp> PMID:15541312
- Fzd3 (frizzled class receptor 3): Fzd3<tm1Nat>/Fzd3<tm1Nat> PMID:14671310
- Kif14 (kinesin family member 14): Kif14<tm1Tskk>/Kif14<tm1Tskk> PMID:23308235; Kif14<lag>/Kif14<lag> PMID:23308235
- Chn1 (chimerin 1): Chn1<tm1.1Ito>/Chn1<tm1.1Ito> PMID:17719550
- T (brachyury, T-box transcription factor T): T<Wis>/T<Wis> PMID:8293872; T<c>/T<+> PMID:2658196
- Kif7 (kinesin family member 7): Kif7<tm1Lex>/Kif7<tm1Lex> PMID:19592253
- Hexb (hexosaminidase B): Hexb<tm1Grv>/Hexb<tm1Grv> PMID:8789434
- Canx (calnexin): Canx<Gt(KST286)Byg>/Canx<Gt(KST286)Byg> PMID:20400506
- Epha4 (Eph receptor A4): Epha4<tm1.2Bzh>/Epha4<tm1.2Bzh> PMID:24623763
- Fkbp8 (FK506 binding protein 8): Fkbp8<Gt(OST287985)Lex>/Fkbp8<Gt(OST287985)Lex> PMID:18003640; Fkbp8<tm1Kei>/Fkbp8<tm1Kei> PMID:18459960
- Crebbp (CREB binding protein): Crebbp<tm1Sis>/Crebbp<tm1Sis> PMID:10906457
- Mdga2 (MAM domain containing glycosylphosphatidylinositol anchor 2): Mdga2<Tg(Prnp-PFN1*G118V)838Kiaei>/Mdga2<+> PMID:28040732
- Pde4b (phosphodiesterase 4B, cAMP specific): Pde4b<tm1Dgen>/Pde4b<tm1Dgen>
- Pip5k1c (phosphatidylinositol-4-phosphate 5-kinase, type 1 gamma): Pip5k1c<Gt(XD096)Byg>/Pip5k1c<Gt(XD096)Byg> PMID:17609388
- Atr (ataxia telangiectasia and Rad3 related): Atr<tm1b(KOMP)Wtsi>/Atr<+>
- Fuz (fuzzy planar cell polarity protein): Fuz<Gt(AN0439)Wtsi>/Fuz<Gt(AN0439)Wtsi> PMID:19877275
- Hoxb13 (homeobox B13): Hoxb13<tm2Mrc>/Hoxb13<tm2Mrc> PMID:12679105; Hoxb13<tm1Mrc>/Hoxb13<tm1Mrc> PMID:12679105; Hoxb13<tm3Mrc>/Hoxb13<tm3Mrc> PMID:12679105; 1 more
- Calcb (calcitonin-related polypeptide, beta): Calcb<tm1.1(KOMP)Vlcg>/Calcb<tm1.1(KOMP)Vlcg>
- Rab23 (RAB23, member RAS oncogene family): Rab23<opb>/Rab23<opb> PMID:7720556; Rab23<opb2>/Rab23<opb2> PMID:15755804; Rab23<opb>/Rab23<opb> PMID:9250866
- Disp1 (dispatched RND transporter family member 1): Disp1<icb>/Disp1<icb> PMID:15755804
- Htra2 (HtrA serine peptidase 2): Htra2<mnd2>/Htra2<mnd2> PMID:8325640
- Dync2h1 (dynein cytoplasmic 2 heavy chain 1): Dync2h1<lln>/Dync2h1<lln> PMID:15755804
- Egr2 (early growth response 2): Egr2<tm1.1Jchn>/Egr2<tm1Pch> PMID:12575949
- Mmp24 (matrix metallopeptidase 24): Mmp24<tm1Ski>/Mmp24<tm1Ski> PMID:14741353
- B9d2 (B9 protein domain 2): B9d2<tm1a(EUCOMM)Wtsi>/B9d2<tm1a(EUCOMM)Wtsi>
- Wnt3a (WNT family member 3A): Wnt3a<tm1Amc>/Wnt3a<tm1Amc> PMID:8299937
- Pcsk5 (proprotein convertase subtilisin/kexin type 5): Pcsk5<vcc>/Pcsk5<vcc> PMID:18519639; Pcsk5<tm2.1Prat>/Pcsk5<vcc> PMID:18519639
- Gli2 (GLI-Kruppel family member GLI2): Gli2<tm2.1Alj>/Gli2<tm2.1Alj> PMID:11748151; Gli2<tm1Alj>/Gli2<tm2.1Alj> PMID:11748151
- Gipc3 (GIPC PDZ domain containing family, member 3): Gipc3<tm1b(KOMP)Wtsi>/Gipc3<tm1b(KOMP)Wtsi>
- Myh10 (myosin, heavy polypeptide 10, non-muscle): Myh10<tm2Rsad>/Myh10<tm2Rsad> PMID:17519229
- Rgp1 (RAB6A GEF compex partner 1): Rgp1<tm1.1(KOMP)Vlcg>/Rgp1<+>
- Clcn2 (chloride channel, voltage-sensitive 2): Clcn2<tm1Tjj>/Clcn2<tm1Tjj> PMID:17567819
- Kif3b (kinesin family member 3B): Kif3b<tm1Noh>/Kif3b<tm1Noh> PMID:9865700
- Mmachc (methylmalonic aciduria cblC type, with homocystinuria): Mmachc<tm1.1(NCOM)Mfgc>/Mmachc<tm1.1(NCOM)Mfgc> PMID:32941884
- Pex7 (peroxisomal biogenesis factor 7): Pex7<tm1Nbra>/Pex7<tm1Nbra> PMID:20060764
- Dock3 (dedicator of cyto-kinesis 3): Dock3<tm1Dasc>/Dock3<tm1Dasc> PMID:19129390
- Ar (androgen receptor): Ar<tm4(AR)Dmr>/Y PMID:16981011
- Cxcr2 (C-X-C motif chemokine receptor 2): Cxcr2<tm1Mwm>/Cxcr2<tm1Mwm> PMID:12176324
- Cacna2d2 (calcium channel, voltage-dependent, alpha 2/delta subunit 2): Cacna2d2<du>/Cacna2d2<du> PMID:4177347
- Fgfrl1 (fibroblast growth factor receptor-like 1): Fgfrl1<tm1.1Ptew>/Fgfrl1<tm1.1Ptew> PMID:19383940
- Pax3 (paired box 3): Pax3<Sp-1H>/Pax3<Sp-1H> PMID:2619088
- Kcnj10 (potassium inwardly-rectifying channel, subfamily J, member 10): Kcnj10<tm1Lst>/Kcnj10<tm1Lst> PMID:11466414
- Dst (dystonin): Dst<Gt(E182H05)Wrst>/Dst<Gt(E182H05)Wrst> PMID:27693510; Dst<dt-23Rbrc>/Dst<dt-23Rbrc> PMID:27693510
- Cfap57 (cilia and flagella associated protein 57): Cfap57<em1(IMPC)Mbp>/Cfap57<em1(IMPC)Mbp>
- Unc5a (unc-5 netrin receptor A): Unc5a<tm1Lhck>/Unc5a<tm1Lhck> PMID:16829956
- Enpp1 (ectonucleotide pyrophosphatase/phosphodiesterase 1): Enpp1<m1Amgn>/Enpp1<m1Amgn> PMID:19419305; Enpp1<ttw-Ham>/Enpp1<ttw-Ham> PMID:24770645
- Gt(ROSA)26Sor (gene trap ROSA 26, Philippe Soriano): Gt(ROSA)26Sor<tm1.1(CAG-SPAST*C448Y)Baas>/Gt(ROSA)26Sor<tm1.1(CAG-SPAST*C448Y)Baas> PMID:30520996; Gt(ROSA)26Sor<tm1.1(CAG-SPAST*C448Y)Baas>/Gt(ROSA)26Sor<+> PMID:30520996
- cri (cribriform degeneration): cri/cri PMID:5031475
- Olig2 (oligodendrocyte transcription factor 2): Olig2<tm1(cre/Esr1*)Htak>/Olig2<tm1(cre/Esr1*)Htak> PMID:12121626
- Nova1 (NOVA alternative splicing regulator 1): Nova1<tm1Rbd>/Nova1<tm1Rbd> PMID:10719891
- Lbx1 (ladybird homeobox 1): Lbx1<em1Mwil>/Lbx1<em1Mwil> PMID:34906895
- Psen1 (presenilin 1): Psen1<tm2Psgh>/Psen1<tm2Psgh> PMID:11804702
- Usp14 (ubiquitin specific peptidase 14): Usp14<nmf375>/Usp14<nmf375>
- Ift122 (intraflagellar transport 122): Ift122<sopb>/Ift122<sopb> PMID:15755804
- Nog (noggin): Nog<tm1Amc>/Nog<tm1Amc> PMID:9585504; Nog<tm1Amc>/Nog<tm1Amc> PMID:16712836
- Ids (iduronate 2-sulfatase): Ids<tm1Muen>/Y PMID:17876721
- Pitpna (phosphatidylinositol transfer protein, alpha): Pitpna<vb>/Pitpna<vb> PMID:9182797; Pitpna<tm1Vab>/Pitpna<tm1Vab> PMID:12788952; Pitpna<Gt(OST1152)Lex>/Pitpna<Gt(OST1152)Lex> PMID:12788952
- Stk16 (serine/threonine kinase 16): Stk16<tm1.1(KOMP)Vlcg>/Stk16<tm1.1(KOMP)Vlcg>
- Wars2 (tryptophanyl tRNA synthetase 2 (mitochondrial)): Wars2<tm1.1(KOMP)Vlcg>/Wars2<+>
- Lats2 (large tumor suppressor 2): Lats2<tm1Noj>/Lats2<tm1Noj> PMID:17478426
- Gdpd2 (glycerophosphodiester phosphodiesterase domain containing 2): Gdpd2<tm1.1Soc>/Gdpd2<tm1.1Soc> PMID:31932351; Gdpd2<tm1.1Soc>/Y PMID:31932351
- Pikfyve (phosphoinositide kinase, FYVE type zinc finger containing): Pikfyve<Gt(AT0926)Wtsi>/Pikfyve<Gt(AT0926)Wtsi> PMID:23047693

Further genes annotated to more specific terms (198):
Afg3l2, ag, Aktip, Alcam, Als2, Ambra1, Apaf1, Arhgap36, Ascl1, Atcay, Atp8a2, Atrn, awg, B4gat1, Bax, Bcl2, Bhlhe22, C9orf72, Cacna1s, Cacnb4, Cacng2, Cdk5, Cfap276, Chat, Chchd10,
Chrna1, Chrng, Cited2, Clcf1, Clip3, Cln8, Clp1, Cntf, Cntfr, Cntn2, Col13a1, Col25a1, Cp, Cpeb4, Crlf1, Crppa, Ctf1, Ctsf, Cux2, Dbx1, Dcc, Dctn1, Dll1, Dmrt3, Dnajc11,
Draxin, Dync1h1, Ecel1, Efnb3, Egr3, Epg5, Erbb2, Erbb3, Erbb4, Etv4, Evx1, Fbxo45, Fgf2, Fig4, Frzb, Fus, Gan, Gas7, Gbx1, Gbx2, Gdap1, Gdf15, Gdf7, Gdnf, Gdpd5,
Gfra1, Gigyf2, Gphn, Hgs, Hhat, Hoxb8, Hoxc10, Hspd1, Igf1, Ighmbp2, Intu, Isl1, Isl2, Islr2, Kcnn2, Kidins220, Kif1b, Kif21a, Kif5a, Kif5c, Kiss1r, Klc1, L1cam, Lama2, Lepr,
Lif, Lifr, Lmnb1, Lmx1b, Lrp4, Lrp8, Ltn1, m5Sapc, m7Sapc, Maoa, Mapt, Mbd4, Met, Mnx1, Morc2a, Musk, Mycbp2, Napa, Nefh, Nefl, Nefm, Neurog2, Nfia, Ngfr, Nkx2-2,
Nkx2-9, Nkx6-1, nmf67, Nmnat2, Nos1, Npr2, Nrg1, Nrp2, Ntf3, Ntn1, Ntrk2, nur18, Pak4, Pax6, Pcdha9, Phox2a, Phox2b, Psph, Ptf1a, Ptk7, Rala, Reep1, Ret, Rhot1, Rnd3,
Rnf220, Robo1, Robo2, Runx3, Sacs, Scyl1, Sema3e, Setx, Shank3, Shc1, Shh, Slc12a6, Slc18a3, Slc25a46, Slc33a1, Slc5a7, Smn1, Sod1, Sort1, Sox10, Sox2, Spg11, Srrm4, Stac3, Stmn2,
Suz12, Tardbp, Tbce, Tenm4, Tk2, Tlx3, Tmem106b, Top2b, tor, Trp53bp2, Ttpa, Ubap1, Uchl1, Unc5c, Vcp, Vegfa, Vit, Vps54, Vsx2, Wt, Zfp24, Zfyve26, Zic2

Phenotype: abnormal spinal cord morphology
any structural anomaly of the cylindrical tissue of the vertebral canal that extends from the medulla oblongata to the conus medullaris
Identifier: MP:0000955
Parent terms: is a abnormal nervous system morphology
Child terms with annotated genes: decreased spinal cord size (14); increased spinal cord size (5); abnormal spinal cord white matter morphology (30); abnormal spinal cord grey matter morphology (188); abnormal spinal cord motor column morphology (4); abnormal spinal cord central canal morphology (8); abnormal spinal cord commissure morphology (4); abnormal spinal cord ependymal layer morphology (4); syringomyelia (1); diastematomyelia (1); spinal cord degeneration (4)
